Organism: Mus musculus
Source: Gene Ontology annotations
Aspect: cellular component
Evidence codes: IBA biological aspect of ancestor; IDA direct assay; IEA electronic annotation; ISO sequence orthology; ISS sequence or structural similarity

Genes annotated directly (7):
- Vcl (vinculin): located in, ISS
- Ctnnd1 (catenin delta 1): located in, ISO
- Camsap3 (calmodulin regulated spectrin-associated protein family, member 3): located in, ISS; IEA; ISO
- Nectin2 (nectin cell adhesion molecule 2): located in, IDA PMID:10225955
- Kifc3 (kinesin family member C3): located in, ISS; ISO
- Ctnna1 (catenin alpha 1): located in, IDA PMID:11025210
- Plekha7 (pleckstrin homology domain containing A7): is active in, IBA | located in, ISS; ISO

GO term: zonula adherens
A cell-cell adherens junction which forms a continuous belt near the apex of epithelial cells.
Identifier: GO:0005915
Synonyms: adhesion belt; belt desmosome; intermediate junction; zonula adhaerens
Parent terms: is a adherens junction; part of apical junction complex
